# PMC8185471-mmc6.xlsx-up- And Downregulated genes-Unnamed 6

Organism: Homo sapiens
Source: Enrichr library Rummagene signatures
Set type: gene sets mined from supplementary tables of open-access papers
Resource: https://rummagene.com/

Labelled up (68):
- ZNF722 (zinc finger protein 722)
- RBM46 (RNA binding motif protein 46)
- C2CD5 (C2 calcium dependent domain containing 5)
- SFRP2 (secreted frizzled related protein 2)
- UGCG (UDP-glucose ceramide glucosyltransferase)
- HRH2 (histamine receptor H2)
- DAAM1 (dishevelled associated activator of morphogenesis 1)
- SLC52A1 (solute carrier family 52 member 1)
- TPCN2 (two pore segment channel 2)
- ATAD3A (ATPase family AAA domain containing 3A)
- ITGAX (integrin subunit alpha X)
- MMS22L (MMS22 like, DNA repair protein)
- SFMBT1 (Scm like with four mbt domains 1)
- ZNF486 (zinc finger protein 486)
- PTCD2 (pentatricopeptide repeat domain 2)
- ADAT1 (adenosine deaminase tRNA specific 1)
- RCC2 (regulator of chromosome condensation 2)
- HORMAD1 (HORMA domain containing 1)
- FAAH (fatty acid amide hydrolase)
- SHPRH (SNF2 histone linker PHD RING helicase)
- MYRIP (myosin VIIA and Rab interacting protein)
- SPAG1 (sperm associated antigen 1)
- POLQ (DNA polymerase theta)
- NABP1 (nucleic acid binding protein 1)
- PAPOLG (poly(A) polymerase gamma)
- CLOCK (clock circadian regulator)
- G2E3 (G2/M-phase specific E3 ubiquitin protein ligase)
- GPLD1 (glycosylphosphatidylinositol specific phospholipase D1)
- KCTD7 (potassium channel tetramerization domain containing 7)
- DNA2 (DNA replication helicase/nuclease 2)
- LSM11 (LSM11, U7 small nuclear RNA associated)
- SUSD2 (sushi domain containing 2)
- HLA-DOA (major histocompatibility complex, class II, DO alpha)
- ASPM (assembly factor for spindle microtubules)
- ZRANB3 (zinc finger RANBP2-type containing 3)
- RSPRY1 (ring finger and SPRY domain containing 1)
- SGO1 (shugoshin 1)
- ZNF735 (zinc finger protein 735)
- SHISA3 (shisa family member 3)
- DISC1 (DISC1 scaffold protein)
- ZNF518A (zinc finger protein 518A)
- ATAD3B (ATPase family AAA domain containing 3B)
- INCENP (inner centromere protein)
- KLHL3 (kelch like family member 3)
- ATAD3C (ATPase family AAA domain containing 3C)
- PLCH1 (phospholipase C eta 1)
- PABPC5 (poly(A) binding protein cytoplasmic 5)
- MTAP (methylthioadenosine phosphorylase)
- RAPGEF5 (Rap guanine nucleotide exchange factor 5)
- UBN2 (ubinuclein 2)
- EFCAB3 (EF-hand calcium binding domain 3)
- SMCHD1 (structural maintenance of chromosomes flexible hinge domain containing 1)
- SENP2 (SUMO specific peptidase 2)
- SLC52A2 (solute carrier family 52 member 2)
- ZNF506 (zinc finger protein 506)
- SCN1A (sodium voltage-gated channel alpha subunit 1)
- WDHD1 (WD repeat and HMG-box DNA binding protein 1)
- SPATA18 (spermatogenesis associated 18)
- SACK1G (scaffolding CK1 anchoring protein G)
- PCCA (propionyl-CoA carboxylase subunit alpha)
- TMEM131L (transmembrane 131 like)
- KDM7A (lysine demethylase 7A)
- ATM (ATM serine/threonine kinase)
- RNF213 (ring finger protein 213)
- PRPS1 (phosphoribosyl pyrophosphate synthetase 1)
- PLEKHA1 (pleckstrin homology domain containing A1)
- ZNF679 (zinc finger protein 679)
- LMO2 (LIM domain only 2)

Study: PMC8185471
